# PROS1

Organism: Homo sapiens
Source: miEAA, miRTarBase mature

microRNAs (2):
hsa-miR-494-3p, hsa-miR-335-5p
